# mucus secretion

Organism: Danio rerio
Source: Gene Ontology annotations
Aspect: biological process
Evidence codes: IBA biological aspect of ancestor

The regulated release of mucus by the mucosa. Mucus is a viscous slimy secretion consisting of mucins and various inorganic salts dissolved in water, with suspended epithelial cells and leukocytes. The mucosa, or mucous membrane, is the membrane covered with epithelium that lines the tubular organs of the body. Mucins are carbohydrate-rich glycoproteins that have a lubricating and protective function.

Genes annotated directly (1):
- si:ch73-234b20.5 (si:ch73-234b20.5): involved in, IBA

Identifier: GO:0070254
Synonyms: mucus production
Parent terms: is a body fluid secretion; is a secretion by tissue
